Organism: Homo sapiens
Source: DSigDB
Evidence: PubChem bioassay activity

Targets (2):
- AR (androgen receptor): Ratio Potency (uM) 26.8325 uM
- ESR1 (estrogen receptor 1): Potency 14.9601 uM

Compound: furosemide
